Organism: Drosophila melanogaster
Source: FlyEnrichr library GO Biological Process GeneRIF Predicted zscore
Set type: genes predicted for the term from their co-expression with genes already linked to it

Genes (108):
18w, ab, Act5C, AGO1, aPKC, ara, B-H1, bowl, br, brk, Cad96Ca, Cad99C, CBP, ci, Cip4, Cirl, crb, CtBP, Dad, dally, DCP2, disp, Dlish, Dll, dlp,
drl, ds, ec, EcR, ed, Egfr, emc, en, Eph, esn, exd, eyg, Fas3, fj, fng, fra, ft, fw, fz, fz2, Gfat1, Gli, grh, grn, gukh,
hbs, heph, hh, hid, ihog, Inx2, Inx3, kkv, klar, knk, kug, mav, mew, mirr, mth, mthl5, N, nkd, noc, Nrg, Nrx-IV, numb, ogre, pk, PlexB,
Psi, ptc, Ptp10D, qsm, robo2, rols, salm, sano, sas, sd, Sema2b, Ser, shf, shg, sinu, so, Src42A, tara, TBPH, tkv, tnc, Tnks, Toll-7, Tollo, trn,
uif, vari, vg, vn, wg, wnd, Wnt5, zip

Gene set: decapentaplegic signaling pathway (GO:0008101)
